# HOXB4 (homeobox B4)

Organism: Homo sapiens
Source: ChEA3 tissue library, retina
Content: genes co-expressed with the factor in samples of this tissue

Co-expressed genes (300):
HOXB2, HOXB3, HOXA7, FOXL1, APOBEC3C, CD109, CLDN11, HOXA4, ICAM5, SLFN11, PLAU, HOXB5, ABCC4, THSD4, CD37, HMSD, HOXA5, ADGRE5, SECTM1, SOCS1, OSMR, RP11-629O1.3, CCDC68, SLC1A5, TNFSF18,
CDC25B, RELB, HELZ2, IL18R1, SKAP2, SHC1, AC096921.2, HOXA3, GCNT7, PRKAA1, DENND3, ALDH1L2, KDELR3, ECE1, RIPOR3, PPARG, GNL3L, SNRPGP5, SMURF2, RP11-87N3.6, BLZF2P, MYEOV, MICAL2, FDPSP7, TRIO,
AREG, LPAR1, COL6A2, CD44, FOXF1, RIGI, TRIM25, RP5-1041C10.3, TNFRSF11B, LAMB3, LTBP4, BICC1, FRMD8, KIRREL1, SH3BP1, COX6CP1, GALNS, AL049758.2, STK10, S100A11, RP1-315G1.1, RP11-686D22.7, HOXA2, RPL31P58, SNAI2,
RP11-686G8.1, TMEM200B, RBMS2, COL6A3, FDX1P1, NDUFA9P1, TRANK1, CLIP2, CT62, HOXB6, TARS1, ADAT1, NFKB2, RBP5, MICB, RP11-314N13.10, HBD, S100A6, UBASH3B, CCNJP2, ARID3A, SLC38A2, CHST7, ITGB3, HOXB7,
AK3P5, HOXD11, ANPEP, RP11-391L3.5, AKR1B1, MTHFD1L, TRPA1, RPS5P2, BAIAP2L1, PLEK2, ADGRG6, EIF3FP1, RP11-429A20.2, RP13-39P12.2, CTC-421K24.1, RPL17P40, HOXD10, RP11-1029M24.4, SQOR, GPRC5D, PGAM1P7, IRAK2, TNC, ZNFX1, TNFAIP2,
RP11-129B9.2, LRP5L, FAM133CP, FERMT1, SNX9, AKIRIN1P2, PAX8, PTGS1, ANO6, MOB3C, TAP2, C20orf144, HAVCR1, AL356585.1, AL356585.2, RP11-404P21.9, CDC42P1, PLP2, ZNF217, IFNGR2, H2AB3, SBNO2, CLDN1, PAQR7, ELK1,
ABC13-47488600E17.1, ACTG1P3, IL17C, TRPV2, PDZK1IP1, RBBP8P1, PDE5A, BANF1P1, PAX2, PRKAG2, HMGB2P1, CTD-2522E6.4, RP11-182I10.1, RP1-168P16.3, CBS, APOBEC3B, AHNAK, HMGN1P2, FBLIM1, BTF3P6, ICAM1, TXLNA, CPNE1, CD248, IER3,
HNF1B, KLRC2, RP5-1049G16.4, NNMT, RP3-408N23.4, IL1R1, KLRC3, C10orf55, AC013410.1, EREG, HRH1, TIMD4, HOXD9, GALNT5, YBX1P8, ZC3H18, HSPE1P26, RBPMSLP, NDUFB5P2, LBX2, WNT7B, RPL4P6, NTAN1, NSUN2, FKBP1A,
AC013444.1, SHH, TNFSF15, EGFR, AC016549.1, EMILIN1, NFU1P2, PFN1, HOXC9, DRC10, RP1-308E4.1, IFITM9P, ASLP1, ZNF587P1, S1PR2, GART, ZC3H12A, BDKRB2, MRPL42P6, SLC7A11, ZFP64, CCL20, PAMR1, AC007919.19, RP11-383F6.1,
SFTPA1, CXCL1, SERPIND1, SLCO4A1, NFKB1, MAVS, CXCL2, MARS1, DNAJB6, RP1-224A6.8, JAK1, RANGAP1, CHRM2, SOCS2, RP13-26D14.2, GNA12, SLC16A5, AC012362.3, TNF, DFFA, MRPS21P9, RAB3D, AIMP1P2, CDCP1, LIF,
TYMP, ACO1, MOB3A, PCOLCE, KLHDC4, KRT18P12, ETV4, PARP14, IL27RA, HOXC6, SERBP1P4, PIP5KL1, RP11-403I13.10, SFTPA2, RP11-100G15.10, RP11-365D23.4, RP11-161H23.10, RP11-1029F8.1, PLD2, ZNF335, ESYT1, RP13-492C18.2, RAPGEF3, MRGPRF, TTPAL,
PRRX2, DUXAP8, VDR, ZC3HAV1, RP5-827A12.2, AC083855.5, OAS3, PEDS1-UBE2V1, SMURF1, TEP1, APOBEC3F, EBI3, RP11-758B24.1, AADACL2, RP11-709A23.2, RP11-1021N1.1, NCOA3, ITPR3, RPS6KA1, SFN, TCL1B, ZNF469, RP11-231N9.1, KIAA0930, RP11-613C6.4
